GO term: oxidoreductase activity, acting on a sulfur group of donors, oxygen as acceptor
Species: Macaca mulatta
Database: Gene Ontology annotations
Description: Catalysis of an oxidation-reduction (redox) reaction in which a sulfur-containing group acts as a hydrogen or electron donor and reduces oxygen.
Identifier: GO:0016670
Synonyms: oxidoreductase activity, acting on sulphur group of donors, oxygen as acceptor
Parent terms: is a oxidoreductase activity, acting on a sulfur group of donors
Child terms with annotated genes: prenylcysteine oxidase activity (2); sulfite oxidase activity (1); thiol oxidase activity (6); methanethiol oxidase activity (1); formylglycine-generating oxidase activity (1)
Aspect: molecular function
Evidence codes: IEA electronic annotation

Genes annotated directly (2):
- PCYOX1 (prenylcysteine oxidase 1): enables, IEA
- PCYOX1L (prenylcysteine oxidase 1 like): enables, IEA

Further genes annotated to more specific terms (9):
- ERO1B (endoplasmic reticulum oxidoreductase 1 beta)
- QSOX1 (quiescin sulfhydryl oxidase 1)
- SELENBP1 (selenium binding protein 1)
- ERO1A (endoplasmic reticulum oxidoreductase 1 alpha)
- SUOX (sulfite oxidase)
- QSOX2 (quiescin sulfhydryl oxidase 2)
- SUMF1 (sulfatase modifying factor 1)
- GFER (growth factor, augmenter of liver regeneration)
- P4HB (prolyl 4-hydroxylase subunit beta)
